TGIF2
Homo sapiens, miEAA, miRTarBase mature

microRNAs (35):
hsa-miR-101-3p hsa-miR-1224-3p hsa-miR-1260b hsa-miR-148a-3p hsa-miR-148a-5p hsa-miR-149-3p hsa-miR-181a-5p hsa-miR-29b-3p hsa-miR-29c-3p hsa-miR-30c-5p hsa-miR-3120-5p hsa-miR-3166 hsa-miR-34a-3p hsa-miR-34a-5p hsa-miR-34c-5p hsa-miR-4446-5p hsa-miR-4755-5p hsa-miR-4763-5p hsa-miR-5006-3p hsa-miR-541-3p hsa-miR-548aa hsa-miR-548ac hsa-miR-548ap-3p hsa-miR-548bb-3p hsa-miR-548d-3p
hsa-miR-548h-3p hsa-miR-548t-3p hsa-miR-548z hsa-miR-670-5p hsa-miR-6747-3p hsa-miR-6752-3p hsa-miR-6758-5p hsa-miR-6820-5p hsa-miR-6856-5p hsa-miR-6894-3p
